Disease: Hirschsprung Disease, Cardiac Defects, and Autonomic Dysfunction
Species: Rattus norvegicus
Database: Rat Genome Database disease ontology annotations
Identifier: DOID:9001782
Synonyms: HCAD
Parent terms: is a Hirschsprung's disease; is a autonomic nervous system disease; is a congenital heart disease
Evidence codes: ISO sequence orthology

Genes annotated directly (1):
- Ece1 (endothelin converting enzyme 1): ISO from CTD; ISO from OMIM; ISO from ClinVar PMID:25741868
